Organism: Homo sapiens
Source: miEAA, GO Annotations mature

microRNAs (1):
hsa-miR-146a-5p

microRNA set: negative regulation of cellular extravasation (GO:0002692)
